nonpolarized
Homo sapiens, Harmonizome dataset GeneRIF Biological Term Annotations

Set type: biological term
Association: gene-biological term associations from literature-supported statements describing functions of genes
Measurement: association by literature curation

Genes (10):
ARF6, CD55, IFNG, NHERF1, RAB11A, RIGI, SLC26A9, SLC28A3, SLC4A1, TNF
